# SMNDC1

Organism: Homo sapiens
Source: miEAA, NPInter mature

microRNAs (78):
hsa-miR-106a-3p hsa-miR-106b-3p hsa-miR-1236-3p hsa-miR-1248 hsa-miR-1283 hsa-miR-129-1-3p hsa-miR-129-2-3p hsa-miR-1323 hsa-miR-135a-5p hsa-miR-135b-3p hsa-miR-141-3p hsa-miR-143-3p hsa-miR-146b-3p hsa-miR-154-3p hsa-miR-181a-3p hsa-miR-18a-3p hsa-miR-200a-3p hsa-miR-203a-3p hsa-miR-2054 hsa-miR-20b-3p hsa-miR-22-3p hsa-miR-27a-3p hsa-miR-300 hsa-miR-302a-3p hsa-miR-30a-3p
hsa-miR-30b-3p hsa-miR-30c-1-3p hsa-miR-30d-3p hsa-miR-30e-3p hsa-miR-31-3p hsa-miR-3163 hsa-miR-320a-3p hsa-miR-320b hsa-miR-320c hsa-miR-320d hsa-miR-329-3p hsa-miR-369-3p hsa-miR-374a-3p hsa-miR-381-3p hsa-miR-421 hsa-miR-4328 hsa-miR-466 hsa-miR-485-3p hsa-miR-489-3p hsa-miR-491-3p hsa-miR-494-3p hsa-miR-495-3p hsa-miR-510-5p hsa-miR-519d-3p hsa-miR-520b-3p
hsa-miR-520c-3p hsa-miR-520d-3p hsa-miR-520d-5p hsa-miR-524-3p hsa-miR-526b-3p hsa-miR-548a-3p hsa-miR-548d-3p hsa-miR-548e-3p hsa-miR-548f-3p hsa-miR-548g-3p hsa-miR-548n hsa-miR-548o-3p hsa-miR-548t-5p hsa-miR-548u hsa-miR-548x-3p hsa-miR-559 hsa-miR-561-3p hsa-miR-5688 hsa-miR-570-3p hsa-miR-586 hsa-miR-603 hsa-miR-633 hsa-miR-655-3p hsa-miR-7-2-3p hsa-miR-759
hsa-miR-885-3p hsa-miR-9-3p hsa-miR-93-3p
